Gene list: birc3
Organism: Homo sapiens
Source: Harmonizome dataset GeneRIF Biological Term Annotations
Set type: biological term
Association: gene-biological term associations from literature-supported statements describing functions of genes
Measurement: association by literature curation
baculoviral IAP repeat containing 3. This gene encodes a member of the IAP family of proteins that inhibit apoptosis by binding to tumor necrosis factor receptor-associated factors TRAF1 and TRAF2, probably by interfering with activation of ICE-like proteases. The encoded protein inhibits apoptosis induced by serum deprivation but does not affect apoptosis resulting from exposure to menadione, a potent inducer of free radicals. It contains 3 baculovirus IAP repeats and a ring finger domain. Transcript variants encoding the same isoform have been identified. [provided by RefSeq, Aug 2011] (NCBI Entrez Gene Database, 330)

Genes (12):
BIRC2 BIRC3 COL3A1 CREBBP CXCL3 ESR1 NFKB1 NOTCH1 RELA RUNX2 SF3B1 TP53
